Gene set: Contracture of palmar fascia [Dupuytren's disease]
Species: Homo sapiens
Database: Enrichr library PheWeb 2019
Set type: genes mapped to variants associated with a trait
Resource: http://pheweb.sph.umich.edu/

Genes (15):
AC079602.1, ARID5A, COX10, GABRP, HNF1A, HOXA3, KNG1, LY86, OLIG1, PCDH9, RDX, SNTG2, SPRY1, TIMP2, WNT7B
